body muscle dystrophy WBPhenotype:0000550
Caenorhabditis elegans, WormEnrichr library RNAi Phenotypes WormBase 2018

Set type: genes associated with a phenotype

Genes (17):
- axl-1 (Axin-like protein 1)
- bar-1 (Beta-catenin/armadillo-related protein 1)
- cst-1 (Serine/threonine-protein kinase cst-1 37kDa subunit)
- cst-2 (Serine/threonine-protein kinase cst-1)
- cwn-2 (Protein Wnt-2)
- dsh-1 (DiSHevelled related)
- dsh-2 (DiSHevelled related)
- egl-20 (Protein Wnt)
- gdi-1 (Rab GDP dissociation inhibitor)
- kin-19 (Casein kinase I isoform alpha)
- lin-17 (Frizzled-4)
- lin-18 (Inactive tyrosine-protein kinase RYK)
- lit-1 (Serine/threonine kinase NLK)
- mom-1 (Protein-serine O-palmitoleoyltransferase porcupine)
- mtm-3 (Phosphatidylinositol-3,5-bisphosphate 3-phosphatase MTMR3)
- pop-1 (Protein pop-1)
- pry-1 (Axin-like protein pry-1)
